Organism: Homo sapiens
Source: miEAA, miRPathDB GO Biological process mature

microRNAs (5):
hsa-miR-125a-5p, hsa-miR-7152-5p, hsa-miR-204-5p, hsa-miR-132-3p, hsa-miR-145-5p

microRNA set: positive regulation of keratinocyte migration
